Relations of Homo sapiens MALINC1 in curated interaction databases, through Pathway Commons

MALINC1 interacts with DDX39A (BioGRID) [PMID 32393512].